Organism: Homo sapiens
Source: Rat Genome Database disease ontology annotations
Evidence codes: EXP inferred from experiment; IAGP association of genotype and phenotype; ISS sequence or structural similarity

Genes annotated directly (3):
- DCLRE1C (DNA cross-link repair 1C): EXP from CTD; IAGP from ClinVar; IAGP from OMIM; 11 more
- RAG1 (recombination activating 1): EXP from CTD; IAGP from ClinVar; IAGP from OMIM; 11 more
- RAG2 (recombination activating 2): EXP from CTD; IAGP from ClinVar; IAGP from OMIM; 23 more

Disease: Omenn syndrome
A severe combined immunodeficiency that has material basis in the RAG1 and RAG2 genes on chromosome 11p and the Artemis gene on chromosome 10p. It is characterized by erythroderma, desquamation, alopecia, chronic diarrhea, failure to thrive, lymphadenopathy, and hepatosplenomegaly.
Identifier: DOID:0060010
Synonyms: combined immunodeficiency with hypereosinophilia; familial reticuloendotheliosis, with eosinophilia; Omenn's syndrome; Omenns syndrome; severe combined immunodeficiency with hypereosinophilia
Parent terms: is a syndrome; is a severe combined immunodeficiency; is a Eosinophilia
